microRNA set: positive regulation of catecholamine secretion
Species: Homo sapiens
Database: miEAA, miRPathDB GO Biological process mature

microRNAs (1):
- hsa-miR-448
